# regulation of heterotypic cell-cell adhesion (GO:0034114)

Organism: Homo sapiens
Source: miEAA, GO Annotations indirect mature

microRNAs (40):
- hsa-miR-1-3p
- hsa-miR-124-3p
- hsa-miR-148b-3p
- hsa-miR-15a-5p
- hsa-miR-15b-5p
- hsa-miR-16-5p
- hsa-miR-195-5p
- hsa-miR-214-3p
- hsa-miR-219a-5p
- hsa-miR-3150b-3p
- hsa-miR-34a-5p
- hsa-miR-3619-5p
- hsa-miR-3918
- hsa-miR-423-3p
- hsa-miR-424-5p
- hsa-miR-4303
- hsa-miR-4320
- hsa-miR-4433a-5p
- hsa-miR-4445-5p
- hsa-miR-449a
- hsa-miR-4649-3p
- hsa-miR-4689
- hsa-miR-4693-3p
- hsa-miR-4765
- hsa-miR-4782-3p
- hsa-miR-4784
- hsa-miR-497-5p
- hsa-miR-508-3p
- hsa-miR-5586-3p
- hsa-miR-6081
- hsa-miR-6132
- hsa-miR-6510-5p
- hsa-miR-6766-3p
- hsa-miR-6836-5p
- hsa-miR-6838-5p
- hsa-miR-6858-5p
- hsa-miR-6895-5p
- hsa-miR-7162-3p
- hsa-miR-761
- hsa-miR-8062
